# neurodevelopmental disorder with achalasia, polyneuropathy, and alacrima

Organism: Xenopus laevis
Source: Alliance of Genome Resources disease annotations
Evidence codes: IEA electronic annotation

A syndrome characterized by mild developmental delay/impaired intellectual development, variable achalasia, and peripheral motor polyneuropathy without endocrine abnormalities  that has material basis in homozygous mutation in the NDC1 gene (610115) on chromosome 1p32.

Associated genes (2):
- ndc1.S (NDC1 transmembrane nucleoporin S homeolog): implicated via orthology, IEA based on NDC1 (Hsa)
- ndc1.L (NDC1 transmembrane nucleoporin L homeolog): implicated via orthology, IEA based on NDC1 (Hsa)

Identifier: DOID:0070807
Synonyms: NEDAPA
Parent terms: is a autosomal recessive disease; is a polyneuropathy; is a syndrome; is a Alacrima; is a Neurodevelopmental Disorders; is a achalasia
